Organism: Homo sapiens
Source: Harmonizome dataset GO Molecular Function Annotations 2015
Set type: molecular function

Genes (39):
- PNPLA3 (patatin like domain 3, 1-acylglycerol-3-phosphate O-acyltransferase)
- MOGAT2 (monoacylglycerol O-acyltransferase 2)
- SOAT2 (sterol O-acyltransferase 2)
- PLA2G15 (phospholipase A2 group XV)
- LPCAT2 (lysophosphatidylcholine acyltransferase 2)
- GPAM (glycerol-3-phosphate acyltransferase, mitochondrial)
- CPT2 (carnitine palmitoyltransferase 2)
- MBOAT2 (membrane bound glycerophospholipid O-acyltransferase 2)
- LPCAT1 (lysophosphatidylcholine acyltransferase 1)
- LPCAT4 (lysophosphatidylcholine acyltransferase 4)
- GPAT2 (glycerol-3-phosphate acyltransferase 2, mitochondrial)
- LCLAT1 (lysocardiolipin acyltransferase 1)
- DGAT2 (diacylglycerol O-acyltransferase 2)
- MBOAT4 (membrane bound ghrelin O-acyltransferase MBOAT4)
- LPCAT3 (lysophosphatidylcholine acyltransferase 3)
- SOAT1 (sterol O-acyltransferase 1)
- LRAT (lecithin retinol acyltransferase)
- CPT1B (carnitine palmitoyltransferase 1B)
- GPAT4 (glycerol-3-phosphate acyltransferase 4)
- AGPAT1 (1-acylglycerol-3-phosphate O-acyltransferase 1)
- AWAT1 (acyl-CoA wax alcohol acyltransferase 1)
- AGPAT4 (1-acylglycerol-3-phosphate O-acyltransferase 4)
- GPAT3 (glycerol-3-phosphate acyltransferase 3)
- AGPAT3 (1-acylglycerol-3-phosphate O-acyltransferase 3)
- LCAT (lecithin-cholesterol acyltransferase)
- MOGAT3 (monoacylglycerol O-acyltransferase 3)
- AGPAT2 (1-acylglycerol-3-phosphate O-acyltransferase 2)
- AGPAT5 (1-acylglycerol-3-phosphate O-acyltransferase 5)
- ABHD5 (abhydrolase domain containing 5, lysophosphatidic acid acyltransferase)
- TAFAZZIN (tafazzin, phospholipid-lysophospholipid transacylase)
- MOGAT1 (monoacylglycerol O-acyltransferase 1)
- CROT (carnitine O-octanoyltransferase)
- AWAT2 (acyl-CoA wax alcohol acyltransferase 2)
- CHAT (choline O-acetyltransferase)
- CPT1A (carnitine palmitoyltransferase 1A)
- GNPAT (glyceronephosphate O-acyltransferase)
- DGAT1 (diacylglycerol O-acyltransferase 1)
- CPT1C (carnitine palmitoyltransferase 1C)
- CRAT (carnitine O-acetyltransferase)

Set: o-acyltransferase activity
Catalysis of the transfer of an acyl group to an oxygen atom on the acceptor molecule. (Gene Ontology, GO_0008374)
Link: http://amigo.geneontology.org/amigo/term/GO:0008374
